microRNA set: positive regulation of metalloendopeptidase activity (GO:1904685)
Species: Homo sapiens
Database: miEAA, GO Annotations indirect mature

microRNAs (80):
- hsa-let-7a-5p
- hsa-let-7c-5p
- hsa-let-7e-5p
- hsa-miR-106a-5p
- hsa-miR-106b-5p
- hsa-miR-1178-3p
- hsa-miR-1181
- hsa-miR-1234-3p
- hsa-miR-124-3p
- hsa-miR-124-5p
- hsa-miR-125a-5p
- hsa-miR-125b-5p
- hsa-miR-127-5p
- hsa-miR-1288-5p
- hsa-miR-130b-3p
- hsa-miR-138-2-3p
- hsa-miR-148a-3p
- hsa-miR-155-5p
- hsa-miR-17-5p
- hsa-miR-181a-5p
- hsa-miR-200a-3p
- hsa-miR-20a-5p
- hsa-miR-20b-5p
- hsa-miR-21-3p
- hsa-miR-21-5p
- hsa-miR-223-3p
- hsa-miR-23a-3p
- hsa-miR-29b-1-5p
- hsa-miR-29b-3p
- hsa-miR-3199
- hsa-miR-323a-3p
- hsa-miR-337-3p
- hsa-miR-340-5p
- hsa-miR-365a-5p
- hsa-miR-365b-5p
- hsa-miR-371b-3p
- hsa-miR-375-3p
- hsa-miR-410-5p
- hsa-miR-4270
- hsa-miR-4438
- hsa-miR-4441
- hsa-miR-4516
- hsa-miR-4684-5p
- hsa-miR-4685-5p
- hsa-miR-4720-3p
- hsa-miR-4768-5p
- hsa-miR-4778-3p
- hsa-miR-4804-3p
- hsa-miR-500b-3p
- hsa-miR-519a-3p
- hsa-miR-519d-3p
- hsa-miR-520c-3p
- hsa-miR-544a
- hsa-miR-548n
- hsa-miR-5581-3p
- hsa-miR-5681a
- hsa-miR-618
- hsa-miR-6754-5p
- hsa-miR-6760-5p
- hsa-miR-6762-3p
- hsa-miR-6789-3p
- hsa-miR-6807-5p
- hsa-miR-6809-3p
- hsa-miR-6833-3p
- hsa-miR-6837-5p
- hsa-miR-6845-3p
- hsa-miR-6871-3p
- hsa-miR-6872-3p
- hsa-miR-6875-3p
- hsa-miR-6878-5p
- hsa-miR-7110-3p
- hsa-miR-7113-5p
- hsa-miR-7151-3p
- hsa-miR-7158-5p
- hsa-miR-8052
- hsa-miR-874-3p
- hsa-miR-877-3p
- hsa-miR-922
- hsa-miR-92a-3p
- hsa-miR-93-5p
